Golgi apparatus
Bos taurus, Gene Ontology annotations

A membrane-bound cytoplasmic organelle of the endomembrane system that further processes the core oligosaccharides (e.g. N-glycans) added to proteins in the endoplasmic reticulum and packages them into membrane-bound vesicles. The Golgi apparatus operates at the intersection of the secretory, lysosomal, and endocytic pathways.

Identifier: GO:0005794
Synonyms: Golgi complex
Parent terms: is a intracellular membrane-bounded organelle; part of cytoplasm; part of endomembrane system
Child terms with annotated genes: Golgi membrane (419); GARP complex (5); Golgi lumen (12); cis-Golgi network (35); COG complex (9); COPI vesicle coat (12); clathrin coat of trans-Golgi network vesicle (14); Ric1-Rgp1 guanyl-nucleotide exchange factor complex (2); Golgi apparatus subcompartment (242); postsynaptic Golgi apparatus (2); TRAPPII protein complex (7); TRAPPIII protein complex (4)
Aspect: cellular component
Evidence codes: EXP inferred from experiment; IBA biological aspect of ancestor; IDA direct assay; IEA electronic annotation; ISS sequence or structural similarity; TAS traceable author statement

Genes annotated directly (28):
- FAM20C (FAM20C golgi associated secretory pathway kinase): colocalizes with, IBA | located in, IEA
- GABARAPL2 (GABA type A receptor associated protein like 2): located in, EXP PMID:10747018; IEA
- LYSET (lysosomal enzyme trafficking factor): is active in, IEA | located in, IEA; ISS
- ARF1 (ADP ribosylation factor 1): located in, IDA PMID:9006918
- CSN1S2 (casein alpha-S2): located in, IDA (part of mammary gland) PMID:5168866
- B4GALT3 (beta-1,4-galactosyltransferase 3): is active in, IEA; IBA | located in, IEA
- IGF2R (insulin like growth factor 2 receptor): located in, TAS PMID:21672540; IEA
- M6PR (mannose-6-phosphate receptor, cation dependent): located in, TAS PMID:21672540; IEA
- SEC14L1 (SEC14 like lipid binding 1): colocalizes with, IEA | located in, IEA
- PPT1 (palmitoyl-protein thioesterase 1): located in, IEA; ISS; ISS PMID:8895569
- GALNT1 (polypeptide N-acetylgalactosaminyltransferase 1): colocalizes with, IEA | is active in, IBA
- DSE (dermatan sulfate epimerase): located in, ISS PMID:16505484
- CSN3 (casein kappa): located in, IDA (part of mammary gland) PMID:5168866
- EXT2 (exostosin glycosyltransferase 2): is active in, IBA; IEA; ISS | located in, IEA
- NOS3 (nitric oxide synthase 3): located in, IDA PMID:11085984; IEA
- DBI (diazepam binding inhibitor, acyl-CoA binding protein): located in, EXP PMID:17953517; IEA
- ACTL7A (actin like 7A): colocalizes with, ISS; IEA | located in, ISS; IEA
- CSN2 (casein beta): located in, IDA (part of mammary gland) PMID:5168866
- CSN1S1 (casein alpha s1): located in, IDA (part of mammary gland) PMID:5168866
- HEPACAM2 (HEPACAM family member 2): is active in, IBA | located in, ISS
- SMO (smoothened, frizzled class receptor): colocalizes with, IEA | is active in, IEA
- TGDS (TDP-glucose 4,6-dehydratase): is active in, ISS; IEA | located in, ISS; IEA
- CDC50A (cell division cycle 50 P4-ATPase accessory subunit A): is active in, IBA | located in, EXP PMID:21454556; IEA
- EXT1 (exostosin glycosyltransferase 1): is active in, ISS; IBA; IEA | located in, IEA
- MTTP (microsomal triglyceride transfer protein): is active in, IBA | located in, IEA; ISS
- PI4KB (phosphatidylinositol 4-kinase beta): is active in, IEA | located in, EXP PMID:11526106; IEA
- ZDHHC9 (zinc finger DHHC-type palmitoyltransferase 9): located in, IEA; ISS | is active in, IBA
- FAM20A (FAM20A golgi associated secretory pathway pseudokinase): colocalizes with, IBA; IEA | located in, IEA

Genes annotated directly: located in, IEA; ISS (22):
SYN1, GKAP1, GBA1, FAM174B, LTAP1, TPP1, PRNP, ASAP1, PRMT5, CALU, SNX17, ARF4, TLR6, PROC, NAPEPLD, SGCE, FUT9, ATP8A1, NECAB3, ATG9A, SLC16A13, PTGDS

Genes annotated directly: located in, IEA (455):
PRKCD, PHETA1, PLD6, OXR1, CD1E, FUT4, SMN2, SORL1, RHBDD2, FGFR3, TMBIM4, ARAP1, ACBD3, STX16, F1N380, DENND4C, BCL9, FURIN, MANEA, GPER1, ZDHHC17, RNF122, FGF22, WDR11, PLEKHM3,
ATP1A3, GBF1, COQ6, RASEF, AP4S1, ACHE, GOLGA4, GCC2, EGFR, LMAN2L, FKRP, OBSL1, APC2, GABARAP, RAB21, COPE, RETREG1, MAN1A2, FEZ1, ADCY3, ARFGAP1, PLEKHA3, SMPD3, MPHOSPH9, VAMP4,
AHSG, APOE, LOC101904627, NAGPA, VPS54, CLASP1, FCMR, A0A3Q1M9Q8, UBXN2A, PXYLP1, AGTRAP, AP1G2, RAB3GAP1, FAT2, TRPM4, PDGFRA, CTLA4, A0AAA9TZ89, TMEM115, GDF15, GDI1, LYN, PRSS59, ABCA2, ATP7A,
SPAG17, FGD1, SGSM3, DHH, FEM1A, FUT6, ABCA7, GLG1, FHDC1, GASK1A, STX11, COPG1, BECN1, BET1L, MAPK15, QSOX2, SLC39A9, NTN3, PCSK5, PHTF1, LOC536660, ATF6, BICD1, PHETA2, SCAMP5,
KDR, PSEN2, RIPOR1, COPG2, CIMAP3, SLC30A5, TRAPPC10, HID1, KCNIP3, AP4B1, ATP7B, LIPG, MTUS1, LAPTM4A, FAM114A1, CABP7, ATP8A2, LITAF, MTOR, BLZF1, NEDD9, ERGIC3, VPS52, DUSP26, MAPK8IP3,
YIF1B, APBA1, CASD1, STING1, GARIN3, ARHGAP21, SOD3, ZDHHC13, TRAPPC6B, CDK5RAP2, DNAAF6, FGF7, LOC616304, DYNC2H1, PKMYT1, VPS53, AP3S1, PCSK7, LGR5, DENND4B, ACSL3, RNF125, GJA1, RAB13, CRIPTO,
FBXW8, LMTK2, LRRK2, STMN3, GOLGA5, RAB29, SEC22B, TRAPPC3, BIRC6, AP3S2, COG8, CORO7, SLC39A13, MGAT5B, TMEM130, STK26, CUX1, AP1S2, LRBA, YIPF1, CNTNAP2, XYLT2, ATP11B, ARFGAP2, VGF,
SYNDIG1L, SLC24A5, SCAMP2, NSG2, A0AAA9T8B8, MAPKAP1, AP2B1, GPSM1, TICAM2, SPP1, GRB2, CDH1, TPST1, PARM1, CABP1, NEDD4, TSNAX, PTGFRN, GAK, CCDC91, CEP83, GGA3, OSBP, FKTN, CCDC88A,
AZIN2, TXNDC8, CCDC88B, AP3B2, ATP9B, KDELR1, AP4E1, RAB20, SLC10A7, TENM2, COG5, ARHGEF2, AP1S3, TMEM230, HTT, GANAB, KBTBD8, DHX58, FGFR4, CREB3L4, RNF183, PCSK6, WWOX, ARHGAP32, AVPR1B,
HAS3, MACF1, CSNK1D, COG3, FER1L6, YES1, TRIP11, VPS13A, AP1M2, CLINT1, VPS41, RAB30, TMEM45B, TBC1D23, ATP8B1, YIF1A, RAF1, NUCB1, RPGR, RAB32, NDRG2, VAMP5, LLGL1, OLFM3, APP,
TMC8, AP1M1, AP1G1, GARIN1A, ST3GAL1, SLC35H1, ASAP2, MGAT2, ARF3, ATP8B4, ANGEL1, IFT74, CLCN3, MYO18A, FGFRL1, MMGT1, DPY30, RAB11FIP3, ST8SIA2, GOLGB1, RHO, STRN3, PIK3C2A, TMEM43, NEDD4L,
AP3M2, TSC2, GOLPH3L, ENTPD6, APBB2, COPB1, MASP2, IHH, AP1S1, SCOC, LOC112447392, PLEKHA8, YIPF2, A0AAF6ZA83, ZFYVE1, TRAPPC2L, ATP9A, APLP1, PMEL, ARCN1, GALT, HCK, ITGA5, LRRC4, COL26A1,
RAB1A, HFM1, CLEC16A, MPL, GGA2, QSOX1, SLC50A1, CLVS1, LOC518526, CYB5R2, FGFR2, GORASP2, FAM20B, SH3RF1, YIPF4, MPPE1, MCFD2, AKAP9, TRAPPC3L, SRGN, LRPAP1, ACO1, TRAPPC5, YIPF5, SULF2,
PPP1R15A, PLD1, FAM3C, PRRC1, NSG1, LAX1, CPE, AP4M1, BET1, NUCB2, RAB18, GIMAP8, MBOAT4, GLA, ESR1, UBXN2B, CCNB2, KIFAP3, CHST2, SNX1, MAP6D1, DRAM2, NUDT18, HHAT, A0AAA9TZG1,
CLVS2, SART1, DYNLT1, SEC16A, TEPSIN, PKHD1, HS3ST1, A0A3Q1M9K7, CABP2, CLSPN, CPTP, LZTR1, APH1A, ZDHHC18, OPTN, ARFGEF1, B3GAT3, IL17RD, PKDCC, LRP2, TMEM87A, SGMS2, KLHL20, LOC507787, PSKH1,
OCRL, RELCH, RAPSN, AQP2, SULF1, TRAPPC6A, CCDC186, FTCD, GGA1, TRAPPC9, SHH, SLC35E1, SLC38A10, GOLGA2, TCP1, CLASP2, SLC30A10, NPY, RAB31, ATP2C2, TBC1D14, QPCTL, AP3D1, VTI1A, TMEM79,
CBLN3, MOSMO, SERPINA1, PHEX, RER1, BIRC7, USP6NL, F6QEG6, COPA, ENPP7, PICALM, FZD5, SCLY, MON2, TMED7, GRN, SCYL3, A0A3Q1NMV1, RAB34, RAP2A, RHOBTB3, SYAP1, YIPF7, GOLPH3, TRAPPC1,
ST8SIA4, RAB38, ZDHHC7, ARFGEF2, A0ABI0NTC0, NPC1, ARFIP1, MGAT5, CLCN5, PEX5, B4GALT5, FNDC3A, GOLGA3, GDI2, AP3M1, APOH, CD74, ST8SIA3, CALN1, STX5, PKD1, OTOF, APOA5, A0AAA9S9I6, FIBIN,
F6QK68, ABCG1, SLC39A7, CUBN, SLC6A4

Genes annotated directly: is active in, IBA (76):
A0A3Q1MEQ5, AOC3, B4GALNT4, C18H19orf48, CAV1, CAV2, CDC50C, CEPT1, CHPT1, CLN3, CUPIN1, E1BE23, ELMOD1, ELMOD3, EXTL1, F1MVC6, FUT1, FUT2, FUT2B, G3MYK6, G3X756, GALNT10, GALNT15, GALNT17, GALNT18,
GALNT5, GALNT6, GALNT8, GALNT9, GALNTL5, GGTA1, GLT6D1, GLT8D1, GLT8D2, GOLM1, GPR107, GRINA, IFT27, IFT57, INPP5E, ITM2C, KIAA0319L, LARGE2, NDST2, NDST4, NMNAT2, O46406, PDE4DIP, PLA2G4A, PLOD1,
PREPL, PSMG1, RAB11B, RAB19, RAB1B, RAB25, RAB27B, RAB33A, RNF148, RXYLT1, SAO, SELENOI, SELENOK, ST6GAL2, TBC1D5, TMED4, TMED6, TMEM167A, USP32, WDR77, YKT6, ZDHHC14, ZDHHC16, ZDHHC20, ZDHHC24,
ZDHHC6

Genes annotated directly: is active in, IBA | located in, IEA (51):
- B4GALNT3 (beta-1,4-N-acetyl-galactosaminyltransferase 3)
- B4GALT4 (beta-1,4-galactosyltransferase 4)
- B4GALT6 (beta-1,4-galactosyltransferase 6)
- BICD2 (BICD cargo adaptor 2)
- CHSY1 (chondroitin sulfate synthase 1)
- CHSY3 (chondroitin sulfate synthase 3)
- COG1 (component of oligomeric golgi complex 1)
- CSGALNACT2 (chondroitin sulfate N-acetylgalactosaminyltransferase 2)
- CUL7 (cullin 7)
- G5E666
- GALNT11 (polypeptide N-acetylgalactosaminyltransferase 11)
- GALNT2 (polypeptide N-acetylgalactosaminyltransferase 2)
- GASK1B (golgi associated kinase 1B)
- GCC1 (GRIP and coiled-coil domain containing 1)
- GNPTAB (N-acetylglucosamine-1-phosphate transferase subunits alpha and beta)
- GOLGA1 (golgin A1)
- GOLIM4 (golgi integral membrane protein 4)
- GOPC (golgi associated PDZ and coiled-coil motif containing)
- GORASP1 (golgi reassembly stacking protein 1)
- GOSR2 (golgi SNAP receptor complex member 2)
- HEATR5B (HEAT repeat containing 5B)
- ITM2B (integral membrane protein 2B)
- LARGE1 (LARGE xylosyl- and glucuronyltransferase 1)
- LYSMD3 (LysM domain containing 3)
- NDFIP2 (Nedd4 family interacting protein 2)
- PAQR3 (progestin and adipoQ receptor family member 3)
- PLOD3 (procollagen-lysine,2-oxoglutarate 5-dioxygenase 3)
- RAB11A (RAB11A, member RAS oncogene family)
- RAB2A (RAB2A, member RAS oncogene family)
- RAB6A (RAB6A, member RAS oncogene family)
- RNF144A (ring finger protein 144A)
- SLC30A1 (solute carrier family 30 member 1)
- SLC30A6 (solute carrier family 30 member 6)
- SLC30A7 (solute carrier family 30 member 7)
- SPATA16 (spermatogenesis associated 16)
- STK25 (serine/threonine kinase 25)
- TMED1 (transmembrane p24 trafficking protein 1)
- TMED10 (transmembrane p24 trafficking protein 10)
- TMED3 (transmembrane p24 trafficking protein 3)
- TMED5 (transmembrane p24 trafficking protein 5)
- TMED9 (transmembrane emp24 protein transport domain containing 9)
- TMEM165 (transmembrane protein 165)
- TMF1 (TATA element modulatory factor 1)
- TPST2 (tyrosylprotein sulfotransferase 2)
- VAMP7 (vesicle associated membrane protein 7)
- WDR44 (WD repeat domain 44)
- ZDHHC12 (zinc finger DHHC-type palmitoyltransferase 12)
- ZDHHC2 (zinc finger DHHC-type palmitoyltransferase 2)
- ZDHHC22 (zinc finger DHHC-type palmitoyltransferase 22)
- ZDHHC4 (zinc finger DHHC-type palmitoyltransferase 4)
- ZFPL1 (zinc finger protein like 1)

Genes annotated directly: part of, IEA (6):
- PRKD1 (protein kinase D1)
- STK16 (serine/threonine kinase 16)
- HRAS (HRas proto-oncogene, GTPase)
- SLC35A2 (solute carrier family 35 member A2)
- MMD (monocyte to macrophage differentiation associated)
- RASGRP1 (RAS guanyl releasing protein 1)

Genes annotated directly: is active in, IEA (5):
- ARMH3 (armadillo like helical domain containing 3)
- HS2ST1 (heparan sulfate 2-O-sulfotransferase 1)
- HS6ST3 (heparan sulfate 6-O-sulfotransferase 3)
- SLC35D2 (solute carrier family 35 member D2)
- TIMM50 (translocase of inner mitochondrial membrane 50)

Genes annotated directly: colocalizes with, IEA (5):
LRP6, GALNT3, CAMSAP2, PRKCE, PTCH1

Genes annotated directly: located in, IEA | is active in, IBA (6):
ARFRP1 CERT1 FAIM2 RNF128 SLC29A3 VTI1B

Genes annotated directly: is active in, IEA | located in, IEA (5):
ARF6, B3GALT6, CUL3, TMED2, TRIM3

Genes annotated directly: located in, ISS; IEA (53):
ADAM10, ADRB2, AP3B1, ARF2, ARFIP2, ATP2C1, BACE1, BPNT2, CBY1, CD14, CD36, CHRNA3, CIDEB, CLIC5, CLN5, COPB2, CPQ, CREB3, DNM1L, EXOC3, FAM177A1, GABARAPL1, GARIN1B, GARIN5A, GORAB,
HOOK3, IFT20, KIF20A, LDLR, LFNG, MAPRE1, MYDGF, MYO6, NAPG, NCS1, NLRP5, PITPNB, PKD2, PLPP3, PRCD, RAB39B, RAB3B, RAB7B, RABL3, RSAD2, SACM1L, SCYL1, SFTA2, TM9SF4, TRAPPC11,
UBA5, VPS51, ZDHHC5

Genes annotated directly: located in, ISS (12):
ARL3, ATL1, COG7, EMP2, HAS2, PDE2A, PSEN1, PTPRN, RTN3, SLC26A11, SLC35A4, TLR2

Genes annotated directly: is active in, IBA | located in, ISS; IEA (13):
- ARL1 (ADP ribosylation factor like GTPase 1)
- B4GALT1 (beta-1,4-galactosyltransferase 1)
- B4GAT1 (beta-1,4-glucuronyltransferase 1)
- DRC4 (dynein regulatory complex subunit 4)
- GLCE (glucuronic acid epimerase)
- GNPTG (N-acetylglucosamine-1-phosphate transferase subunit gamma)
- GPR108 (G protein-coupled receptor 108)
- MYOC (myocilin)
- RAB8A (RAB8A, member RAS oncogene family)
- RABAC1 (Rab acceptor 1)
- SLC39A11 (solute carrier family 39 member 11)
- TANGO2 (transport and golgi organization 2 homolog)
- ZDHHC21 (zinc finger DHHC-type palmitoyltransferase 21)

Genes annotated directly: is active in, IBA; IEA | located in, IEA (4):
- CHPF2 (chondroitin polymerizing factor 2)
- CSGALNACT1 (chondroitin sulfate N-acetylgalactosaminyltransferase 1)
- CHPF (chondroitin polymerizing factor)
- NDST1 (N-deacetylase and N-sulfotransferase 1)

Further genes annotated to more specific terms (292):
NDST3, MAN2A2, KDELR2, HUWE1, ST3GAL6, TMEM59, LIMK2, MBTPS2, ICA1, SREBF1, RGP1, SLC2A4, SURF4, TMEM167B, SLC35D1, AGRP, LPCAT2, UST, WSCD2, ABCA5, CHST3, PLCE1, OAS2, B3GALT9, INPP5K,
TEX261, HACE1, SDF4, CADM4, COG4, EBAG9, ARL5A, RESP18, MGAT4A, ACER3, SNAP29, LOC617301, ERGIC1, MGAT4D, DHCR24, PHAF1, RAB26, ZDHHC23, MMP24, HOOK2, CLIP3, NSFL1C, MAP6, LOC787679, B4GALT2,
NSF, C23H6orf89, B3GNT9, DIPK2A, TMEM50B, SLC9A8, RIC1, TMEM87B, CHST12, HSPG2, GOLGA7B, UNC50, PGAP3, SLC66A2, SYS1, GOLGA7, FAM91A1, STX6, TNKS, UBIAD1, TVP23C, CHST1, SLC35D3, GALNT12, SLC35B4,
SAR1B, SH3BP5, ZG16, CLSTN1, SLC35A1, EIPR1, BAIAP3, GOSR1, OSBPL10, MARCHF4, SCAP, SEC16B, COG2, MR1, NLRP3, MMD2, PLD3, GCNT2, ZDHHC8, CSNK1B, TRAPPC4, PCSK1N, CLBA1, GCNT1, GOLT1A,
B3GAT1, GCNT4, CAMK1G, DBNL, CNST, SREBF2, B3GALT5, HS3ST3A1, SLC35E2, ECE2, MAN1C1, RAB36, GALNT13, RAB14, CLTA, RHEB, WSCD1, TAPBP, MAN2A1, ABCA6, HS3ST6, MS4A7, ST6GALNAC4, B3GNT5, POMGNT1,
POFUT3, MFNG, ABCA12, ROCK1, TRAF3IP3, ACER2, GH1, STX18, TPPP, GCNT3, MARCHF8, ARFGAP3, SEC23A, RHOU, DNMBP, GALNTL6, DOP1B, ABCC5, CNIH1, RHBDF1, SLC35E3, TAS2R16, MPP4, RFNG, GCNT7,
PARP12, VRK1, SLC18A3, CHST6, F6RJ01, RAB43, RAB11FIP5, GALNT14, LOC516849, ST8SIA6, SYNRG, WLS, RAC1, PI4K2B, DRD2, RASIP1, ST6GALNAC6, MAN1A1, MARCHF9, C19H17orf75, VPS13B, A4GALT, LEPROT, SCAMP3, ST8SIA1,
HS3ST2, HPD, GAL3ST3, GBA2, B3GNT7, GLIPR2, OSBPL9, TMCO1, TRIM23, HS3ST3B1, GAD2, B3GNT4, CHST7, B3GNT6, CHST8, ST3GAL4, TAPBPL, CHST10, VPS45, SPPL2B, SLC35A5, ST6GAL1, SLC35B3, TMEM59L, PRPH2,
ERO1A, FUT8, KDELR3, DOP1A, CLSTN3, USO1, TRAPPC13, MOSPD1, UXS1, SERINC3, GAL3ST1, POFUT4, CHP1, SLC35A3, YIPF6, CSNK1E, MGAT1, TRAPPC14, RAB6B, GAL3ST2, DENND5A, CLTB, PGAP4, CHST4, PICK1,
SLC35C1, COG6, RNF175, ST6GALNAC2, TRAPPC2, CAV3, SORT1, ST8SIA5, PSENEN, TNFRSF1A, COPZ2, GRM6, CHST13, PIKFYVE, TNKS2, RNF24, B3GAT2, LAMA1, GOLT1B, NAA60, PGAP2, ST6GALNAC3, MME, GAL3ST4, GPHR,
B3GALT1, TRAPPC8, VCPIP1, CSNK1A1, SCFD1, MARCHF2, CHST15, SH3GLB1, NDFIP1, CLSTN2, SAR1A, ST3GAL5, B4GALNT2, ALDH7A1, SLC35B1, SCAMP4, TBC1D20, WHAMM, AFTPH, XYLT1, GALNT7, PCSK4, CHST11, ST3GAL3, PYCARD,
SLC2A1, CHST9, APOO, B4GALNT1, COPZ1, ST6GALNAC1, B3GALNT2, MLANA, SLC35E4, SPRING1, CLTC, RAB12, PLD4, SGMS1, ST6GALNAC5, STX10, ELAPOR1
